GO term: isoleucyl-tRNA aminoacylation
Species: Xenopus tropicalis
Database: Gene Ontology annotations
Description: The process of coupling isoleucine to isoleucyl-tRNA, catalyzed by isoleucyl-tRNA synthetase. The isoleucyl-tRNA synthetase is a class-I synthetase. The activated amino acid is transferred to the 2'-OH group of a isoleucine-accetping tRNA. The 2'-O-aminoacyl-tRNA will ultimately migrate to the 3' position via transesterification.
Identifier: GO:0006428
Parent terms: is a tRNA aminoacylation for protein translation
Aspect: biological process
Evidence codes: IBA biological aspect of ancestor; IEA electronic annotation

Genes annotated directly (2):
- iars1 (isoleucyl-tRNA synthetase 1): acts upstream of or within, IEA | involved in, IBA
- iars2 (isoleucyl-tRNA synthetase 2, mitochondrial): acts upstream of or within, IEA | involved in, IBA
